Organism: Mus musculus
Source: DoRothEA, low-confidence levels D and E
Confidence scale: A (highest, curated) to E (lowest, predicted from motifs or co-expression)

Confidence E, positive mode of regulation (724):
Gxylt2 Scn2b Lamc1 Epm2a Pcdhgb6 Tenm3 Clmp Tdpoz3 Cyp1b1 Kcnb1 Ror2 Mamstr Pdzrn3 Ntn1 Nfyb Emilin2 Pdlim3 Mturn Zcchc24 Ndn Fbn1 Gpr161 Fzd1 Jcad Tpbg
Adra1d Gpx8 Ppp1r12b Fzd7 Lmod1 Chsy3 Sulf2 Mrc2 Smo Cntn1 Nrxn3 Nxpe3 Septin6 Pcolce Pgr Nr3c1 Calhm2 C1rb Ngfr Khdc1c Hspb8 Sema3c Cacnb2 Prickle1 Kcnh2
AU021092 Thbs2 Tdpoz5 Adam23 Foxp2 Spopfm1 Epha7 Bcl2 Cald1 Cacna2d1 Cped1 Fibin Ccdc88a Ubxn10 Popdc3 Mgp Itpkb Meis3 Slc4a3 Cacna1h Cbln4 Lhcgr Pam Rbms1 Nbea
C1qtnf2 Cdc42bpa Rgma Ces1g Cd248 Popdc1 Msrb3 Cacna1c Fbxl7 Tspan18 Nr2f1 Tmem252 Zfp532 Psd3 Rsu1 Dab1 Lsamp Zmynd11 Fez1 C1s2 C1s1 Oaf Bag2 Nid2 Thsd7a
Rab34 Dbn1 Jazf1 Rbpms2 Atp8b2 Cacna2d3 Gas1 Igdcc4 Tmem263 Akt3 Syngr2 Spopfm3 Clip3 Glt8d2 Tagln Mettl24 Npr2 Nrxn2 Serping1 Sema3a Rab36 Gas7 Pcdhb15 Lmo2 Crtap
Nacc2 Mras Pabpc5 Filip1 Itga4 Col1a1 Fam180a Ednra Abi3bp Fermt2 Unc5c Tdpoz7 Ecm2 Gpc6 Sh3bgrl Tenm2 Plekho1 Prrx1 Lhfpl2 Frem1 Ces1h Prkg1 Bhmt2 Pcsk5 Lrrc49
Hoxa3 Itga1 Ecrg4 Adamts3 Abi2 Zfp618 Ptgfrn Gjc2 Septin7 Map1a Itga7 Slc51b Khdc1b Xpnpep2 Ilk Palld Mid1 Tdpoz8 Fzd2 Pde7b Asic1 Sall2 Fgd6 C1ra Foxd1
Fam171b Kcnd3 Spon1 Gli3 Agpat4 Pcdh7 Afap1 Dact1 Lama4 Cpxm2 Gsn Myl9 Peg3 Add2 Bend6 Agap1 Zfp516 Kif13a Emilin1 Rab9b Flnc Dnaaf9 Anxa6 Eeig2 Zeb1
Dapk1 Cfi Ttc23 Clu Tdpoz2 Tmem200b Papln Pgm5 Mmp2 Dock11 Map4 Tnfsf15 Epb41l3 Lrfn5 Tuba1a Tpm1 Efemp2 Syt11 Arhgef17 Pfkm Pdgfrb Parva D630003M21Rik Colec12 Antxr1
Esyt3 Efemp1 Glipr1 Dipk1a Myocd Fxyd6 Tspan2 Pcdhgb7 Lrrc4c Rbfox3 Gsdme Gfra1 Gucy1b1 Pcdhb18 Pcdhga2 Cxcl12 Fbxl22 Sgcd Pkd2 Large1 Reck Htr2a Rbpj Acta2 Enpp6
Pdlim7 Ccdc80 Sec23a Ehbp1l1 Mettl8 Plxna4 S100a6 Angptl1 Aspn Lrp1 Mbnl1 Dcn Tcf7l1 Trpc1 Tox C7 Wasf1 Pde5a C1qtnf7 Mcub P3h3 Col3a1 Rgl1 Pcdh10 Bche
Fmn2 Pdgfrl Thy1 Ark2c Lpar1 Vat1l Hdac4 Fmod Tmod2 Dclk1 Syndig1 Ncam2 Fat4 Mpp2 Col6a3 Hcn1 Ppp3cb Heph Col6a2 Ssc5d Tgfb1i1 Cfl2 Ust Zeb2 Anxa1
Mylk Cavin2 Zfp9 Emp3 Ank2 Adamtsl1 Ctsk Sh3pxd2a Tdpoz9 Cps1 Matn2 Lbr Tbx18 Cd99l2 Arhgap28 Mmp16 Aldh1l2 Map7d3 Fhod3 Slc9a9 Ppp1r12a Cpxm1 Col15a1 Tns1 Arhgef26
Mpzl1 Tro Igfbp7 Cntnap1 Pip4k2a Prdm6 Chd3 Ces1c Thbs4 Smoc2 Mrgprf Anks1b Irag1 Vim Frmd6 Gask1b Dennd1a Slit2 Plekha2 Tes Pcyt1b Col6a1 Qki Rerg Fhl1
Ppp2r2b Dync1i1 Flrt2 Map1b Nxph3 Angptl2 Pkdcc Fam124a Mest Ltbp2 Plxdc2 Lrrn4cl Serpinf1 Adamts12 Dsel Tcf12 Lhfp Flna Cnn1 Casq2 Boc Aard Anxa5 Meox2 Mtcl1
Tgfb2 Galnt12 Nhsl2 Tnfrsf11b Faxc Sorbs1 Sobp Cav1 Col1a2 Fbln1 Prdm5 Ogn Prickle2 Bmpr1a Actg2 Dixdc1 Tmem35a Klhl42 Lum Kcnj12 Hacd4 Itpr1 Gng11 Ptbp2 Dok5
Zbtb47 Ehd2 Gpnmb Speg Osr2 Trps1 Rab23 Pdzrn4 Ddit4l Col5a1 Igsf9b Atl3 S100a4 Ncs1 Katnal1 Wscd2 Vstm4 Slc16a2 Spart Rassf8 Dmd Col14a1 Synpo2 Man1c1 Plcb1
Htra1 Prelp Mitf Runx1t1 Slc8a2 Pabpc4l Gpc4 Nrp2 Adcy5 Rbfox2 Olfml2b Gnao1 Ston1 Itga11 Sfrp1 Cavin1 Lix1l Mpdz Ryr3 Cd109 Tgfbr1 Rbms3 Irf6 Pbx1 Saxo6
Coro1c Col16a1 Dse 2510009E07Rik Rspo3 Ehbp1 Gpr173 Cdh23 Angpt1 Scrg1 Fgfr1 C2 Ptprc Aebp1 Faim2 Tdpoz4 Sfrp4 Tln1 Pde1a Gli2 Sorcs2 Lrch2 Pnma2 Tnxb Ephb2
Plpp7 Cyria Syngap1 Fndc1 Dnm1 Rarres1 Traf5 Itga9 Pcdhga5 Scara3 Arhgef25 Tdpoz1 Itgbl1 Scn7a Pi16 Moxd1 Meis1 Gask1a Islr Rai14 Ebf2 BC034090 Inpp4b Sfmbt2 Fstl1
Cdh11 Kcnma1 Fkbp10 Setbp1 Il17rd Camk2g Tub Pcdhga12 Adamts6 Piezo2 Twist2 Sh3bgr Fbln2 Ebf1 Tceal1 Gli1 Fmo1 Dpysl2 Stk33 Wwtr1 Klhl23 Cybrd1 Necab1 Armcx1 Jph2
Hpd Apbb2 Pip4p2 Prima1 Epb41l2 Sspn Zdhhc15 Col8a2 Cdon Ahnak2 Bmp3 Phf19 Copz2 Cap2 Pirt Fgd5 Ptgs1 Sulf1 Sgcb Rgs2 Pcdhb19 Sncaip Svil Dzip1 Rnf144a
Ntrk2 Dchs1 Lpp Asap1 Hhipl1 Actn1 C3 Ces1d Csrp1 Khdc1a Mn1 Cspg4 Ttc7b Ptchd1 Cox7a1 Tshz3 Axl Adamtsl3 Folr2 Akap12 Gpr156 Nt5e Pdgfra Abcc9 Cadm3
Chrdl1 Shisal1 Hspg2 Timp2 Fap Prune2 Gnb4 Cdc42ep3 Gdf6 Eml1 Rev3l Rab8b Lox Dchs2 Trim6 Lmo3 Glipr2 Henmt1 Pmp22 Klhl13 Cep112 Fn1 Loxl4 Mxra8 Mapk4
Eya2 Fbxo30 Sgce Cnrip1 Dstn Pros1 Niban1 Dip2c Myom1 Tmem98 Scrn1 Slit3 Robo1 Tbc1d1 Tdpoz6 Il18 Omd Procr Hectd2 Dennd2b Pak3 Olfml1 Fer Spock1 Vcl
Anks1 Lgals1 Nhs Ccdc69 Peak1 Tll1 Klhl4 Adam33 Ttc28 Negr1 Pla2g5 Olfml3 Col12a1 Celf2 Ptgis Pard3b Adcy2 Nlgn1 Ptgds Dcbld2 Slitrk3 Gyg1 Chst15 Evc Inmt
Abcd2 Slc38a6 Col5a2 Poglut3 Tmem255a Ddr2 Zfpm2 Ptk7 Tceal7 Pthlh Podn Zfhx4 Chrdl2 Amotl1 Kirrel1 Fkbp7 Nr2f2 Foxc1 Myof Grik5 Myh11 Dpysl3 Cntln Aoc3 Hoxc4
Ncam1 Nova1 Meis2 Pdzd4 Adcyap1r1 Sntb2 Slc26a10 Trabd2b Arhgap6 Bicc1 Cpt1c Tmem119 Kcnmb1 Fbxo17 Ppp1r14a Sgca Hspa12a Svep1 Ltbp1 Sfrp2 Scara5 Zfp423 Uchl1 Cpeb1 Coro2b
Gjc1 Tmem64 Spopfm2 Ces1b Slc8a1 Pygo1 Bst1 Dtwd1 Nfia Tnfaip8l3 Ptgfr Dact3 Kank2 Rbm24 Jam3 Fnbp1 Frmpd3 Osr1 Zfp521 Atp2b4 Vgll3 Ptpn3 Marveld1 Dlg4

Transcription factor: Bnc2 (basonuclin zinc finger protein 2)
